Organism: Homo sapiens
Source: Harmonizome dataset GeneRIF Biological Term Annotations
Set type: biological term
Association: gene-biological term associations from literature-supported statements describing functions of genes
Measurement: association by literature curation

Genes (13):
ADIPOQ BDNF COMT CRHR1 CRP FKBP5 HTR1A MAOA NPY NR3C1 OXT SLC6A3 SLC6A4

Set: maltreatment
